Relations of Homo sapiens IQCF3 in curated interaction databases, through Pathway Commons

IQCF3 interacts with NDFIP1 (BioGRID) [PMID 26186194]; UBQLN2 (IntAct/BioGRID) [PMID 32296183].